Gene list: MP_INCREASED_SKELETAL_MUSCLE_TRIGLYCERIDE_LEVEL
Species: Mus musculus
Database: MSigDB 2026.2.Mm, Mammalian Phenotype Ontology
Description: greater than the normal concentration of naturally occurring esters of three fatty acids and glycerol in skeletal muscle tissue
Exact source: MP:0031415

Members (9):
Ceacam2, Ppp1r3c, Bmal1, Ppara, Hrh1, Ninj2, Ppa1, Socs2, Cdkal1
